Muscle fibrosis
Homo sapiens, Enrichr library DisGeNET

Set type: genes associated with a disease
Resource: https://www.disgenet.org

Genes (10):
ARG1, DCN, FHL1, FRG1, LAMA2, MIR21, MSTN, SERPINE1, TGFB1, TIMP1
